Gene set: FBXL5
Species: Homo sapiens
Database: Harmonizome dataset Pathway Commons Protein-Protein Interactions
Description: F-box and leucine-rich repeat protein 5. This gene encodes a member of the F-box protein family which is characterized by an approximately 40 amino acid motif, the F-box. The F-box proteins constitute one of the four subunits of ubiquitin protein ligase complex called SCFs (SKP1-cullin-F-box), which function in phosphorylation-dependent ubiquitination. The F-box proteins are divided into 3 classes: Fbws containing WD-40 domains, Fbls containing leucine-rich repeats, and Fbxs containing either different protein-protein interaction modules or no recognizable motifs. The protein encoded by this gene belongs to the Fbls class and, in addition to an F-box, contains several tandem leucine-rich repeats. Alternatively spliced transcript variants have been described for this locus. [provided by RefSeq, Aug 2010] (NCBI Entrez Gene Database, 26234)
Link: http://www.ncbi.nlm.nih.gov/gene/26234
Set type: interacting protein
Association: protein-protein associations from low-throughput or high-throughput protein-protein interaction data
Measurement: association by data aggregation

Genes (21):
- NRF1 (nuclear respiratory factor 1)
- UBC (ubiquitin C)
- BTG1 (BTG anti-proliferation factor 1)
- EP300 (EP300 lysine acetyltransferase)
- SNAI1 (snail family transcriptional repressor 1)
- CIAO2B (cytosolic iron-sulfur assembly component 2B)
- CUL1 (cullin 1)
- MUS81 (MUS81 structure-specific endonuclease subunit)
- SMURF1 (SMAD specific E3 ubiquitin protein ligase 1)
- CSNK2B (casein kinase 2 beta)
- MMS19 (MMS19 cytosolic iron-sulfur assembly component)
- COPS5 (COP9 signalosome subunit 5)
- IREB2 (iron responsive element binding protein 2)
- PLK1 (polo like kinase 1)
- SKP1 (S-phase kinase associated protein 1)
- DCTN1 (dynactin subunit 1)
- ORC4 (origin recognition complex subunit 4)
- HERC2 (HECT and RLD domain containing E3 ubiquitin protein ligase 2)
- RBX1 (ring-box 1)
- ACO1 (aconitase 1)
- MYB (MYB proto-oncogene, transcription factor)
